lateral crista
Danio rerio, Alliance of Genome Resources curated wild-type expression

Patch of thickened, pseudostratified epithelium that is associated with the lateral semicircular canal. It consists of regular arrays of sensory hair cells interspersed with supporting cells. The lateral crista has its own characteristic shape and polarity pattern. (See Anatomical Atlas entry for sensory patches of the ear by T. Whitfield.)

Identifier: ZFA:0000166
Synonyms: lateral crista ampullaris; lateral cristae; lateral semicircular canal sensory patch; lateral semicircular canal sensory patches; lc
Parent terms: is a anatomical entity; is a otic epithelium; part of lateral semicircular canal
Aspect: zebrafish anatomy

Genes expressed here (28):
- agr2 (anterior gradient 2): (Larval:Protruding-mouth, RNA in situ) PMID:24768923
- aldh1a3 (aldehyde dehydrogenase 1 family, member A3): (Larval:Protruding-mouth, RNA in situ) PMID:19132125; (Larval:Protruding-mouth, RNA in situ) PMID:18178530; 1 more
- anos1a (anosmin 1a): (Adult, immunohistochemistry) PMID:17064968
- anos1b (anosmin 1b): (Adult, immunohistochemistry) PMID:17064968
- atf5a (activating transcription factor 5a): (Larval:Day 5, RNA in situ) PMID:32663618; (Larval:Protruding-mouth, RNA in situ) PMID:32663618
- atf5b (activating transcription factor 5b): (Larval:Day 5, RNA in situ) PMID:32663618; (Larval:Protruding-mouth, RNA in situ) PMID:32663618
- bmp4 (bone morphogenetic protein 4): (Larval:Day 4, RNA in situ) PMID:18178530; (Larval:Protruding-mouth, RNA in situ) PMID:24811980; 1 more
- clrn1 (clarin 1): (Larval:Protruding-mouth, immunohistochemistry) PMID:25365995; (Larval:Protruding-mouth, RNA in situ) PMID:24045267
- ctbp2a (C-terminal binding protein 2a): (Larval:Day 5, expression assay) PMID:26593130
- gfi1aa (growth factor independent 1A transcription repressor a): (Larval:Protruding-mouth, RNA in situ) PMID:32814237
- gfi1ab (growth factor independent 1A transcription repressor b): (Larval:Protruding-mouth, RNA in situ) PMID:32814237
- gjb1a (gap junction protein beta 1a): (Larval:Protruding-mouth, RNA in situ) PMID:19132125
- gjb8 (gap junction protein beta 8): (Larval:Protruding-mouth, RNA in situ) PMID:19132125; (Larval:Day 5, RNA in situ) PMID:19633174
- mgat5 (alpha-1,6-mannosylglycoprotein 6-beta-N-acetylglucosaminyltransferase): (Larval:Day 5, RNA in situ) PMID:27795824
- msx3 (muscle segment homeobox 3): (Larval:Day 4, RNA in situ) PMID:18178530; (Larval:Protruding-mouth, RNA in situ) PMID:15604103
- myo7aa (myosin VIIAa): (Larval:Day 4, RNA in situ) PMID:21177342
- ntrk2b (neurotrophic tyrosine kinase, receptor, type 2b): (Adult, immunohistochemistry) PMID:32806650; (Larval:Days 7-13, immunohistochemistry) PMID:32806650
- otog (otogelin): (Larval:Day 4, RNA in situ) PMID:25758224; (Larval:Day 4, RNA in situ) PMID:36092694
- pcdh15a (protocadherin-related 15a): (Larval:Day 5, immunohistochemistry) PMID:28534737; (Larval:Protruding-mouth, immunohistochemistry) PMID:32009898; 2 more
- seta (SET nuclear proto-oncogene a): (Larval:Day 5, RNA in situ) PMID:27754889
- setb (SET nuclear proto-oncogene b): (Larval:Day 5, RNA in situ) PMID:27754889
- smpx (small muscle protein X-linked): (Larval:Day 5, immunohistochemistry) PMID:32197943
- sox10 (SRY-box transcription factor 10): (Larval:Protruding-mouth, RNA in situ) PMID:24768923
- tmc1 (transmembrane channel-like 1): (Larval:Day 4, RNA in situ) PMID:25114259
- tmc2a (transmembrane channel-like 2a): (Larval:Day 5, RNA in situ) PMID:25114259
- trpv4 (transient receptor potential cation channel, subfamily V, member 4): (Adult, immunohistochemistry) PMID:21678526
- ush1c (Usher syndrome 1C): (Larval:Day 5, RNA in situ) PMID:21757509; (Larval:Protruding-mouth, immunohistochemistry) PMID:21757509
- zpld1a (zona pellucida-like domain containing 1a): (Larval:Protruding-mouth, RNA in situ) PMID:35753015; (Larval:Day 4, RNA in situ) PMID:21829695
